Organism: Candida albicans SC5314
Source: Gene Ontology annotations
Aspect: biological process
Evidence codes: IBA biological aspect of ancestor; IGI genetic interaction; IMP mutant phenotype; ISS sequence or structural similarity

Genes annotated directly (2):
- PRS1 (ribose phosphate diphosphokinase subunit): acts upstream of or within, ISS PMID:8553701
- TRP1 (phosphoribosylanthranilate isomerase): acts upstream of or within, IMP PMID:7958943; IMP PMID:20141603; IGI with CGSC:trpC, SGD:S000002414 PMID:7958943; IGI with SGD:S000002414 PMID:3900642 | involved in, IBA

Genes annotated directly: involved in, IBA (4):
- TRP2 (anthranilate synthase)
- TRP3 (bifunctional anthranilate synthase/indole-3-glycerol-phosphate synthase)
- TRP4 (anthranilate phosphoribosyltransferase)
- TRP5 (tryptophan synthase)

GO term: L-tryptophan biosynthetic process
The chemical reactions and pathways resulting in the formation of L-tryptophan, the chiral amino acid 2-amino-3-(1H-indol-3-yl)propanoic acid; L-tryptophan is synthesized from chorismate via anthranilate.
Identifier: GO:0000162
Synonyms: aromatic amino acid family biosynthetic process, anthranilate pathway; L-tryptophan anabolism; L-tryptophan biosynthesis; tryptophan formation
Parent terms: is a aromatic amino acid biosynthetic process; is a indolalkylamine biosynthetic process; is a erythrose 4-phosphate/phosphoenolpyruvate family amino acid biosynthetic process
